Disease: Niemann-Pick disease
Species: Danio rerio
Database: Alliance of Genome Resources disease annotations
Description: A sphingoliidosis characterized by the accumulation of the lipid sphingomyelin in lysosomes in cells.
Identifier: DOID:14504
Synonyms: lipoid histiocytosis; Niemann Pick diseases; sphingomyelinase deficiencies; sphingomyelinase deficiency; sphingomyelinase deficiency disease; sphingomyelin lipidosis
Parent terms: is a sphingolipidosis; is a non-Langerhans-cell histiocytosis
Child terms with annotated genes: Niemann-Pick disease type A (1); Niemann-Pick disease type B (1); Niemann-Pick disease type C1 (2); Niemann-Pick disease type C2 (2)
Evidence codes: IEA electronic annotation

Associated genes (5):
- smpd1 (sphingomyelin phosphodiesterase 1): implicated via orthology, IEA based on Smpd1 (Mmu); IEA based on SMPD1 (Hsa)
- npc2.2 (NPC intracellular cholesterol transporter 2, tandem duplicate 2): implicated via orthology, IEA based on NPC2 (Hsa), Npc2 (Mmu), Npc2a (Dme)
- npc1 (Niemann-Pick disease, type C1): implicated via orthology, IEA based on Npc1 (Mmu)
- npc2.1 (NPC intracellular cholesterol transporter 2, tandem duplicate 1): implicated via orthology, IEA based on NPC2 (Hsa), Npc2 (Mmu), Npc2a (Dme)
- npc1l1 (NPC1-like 1): implicated via orthology, IEA based on NCR1 (Sce), Npc1a (Dme), ncr-1 (Cel), ncr-2 (Cel)
